InterPro Predicted Protein Domain Annotations
Organism: Homo sapiens
Source: Harmonizome
Protein domains predicted for gene products based on sequence similarity to known domain signatures

## Phosphatidylinositol transfer protein
Genes: PITPNA, PITPNB, PITPNC1, PITPNM1, PITPNM2, PITPNM3

## NF-kappa-B/Dorsal
Genes: NFKB1, NFKB2, REL, RELA, RELB

## Tim10/DDP family zinc finger
Genes: TIMM10, TIMM10B, TIMM13, TIMM8A, TIMM8B, TIMM9

## LAR-interacting protein, Liprin
Genes: PPFIA1, PPFIA2, PPFIA3, PPFIA4, PPFIBP1, PPFIBP2

## Monocarboxylate transporter
Genes: SLC16A1, SLC16A3, SLC16A5, SLC16A7, SLC16A8

## Inter-alpha-trypsin inhibitor heavy chain, C-terminal
Genes: ITIH1, ITIH2, ITIH3, ITIH4, ITIH5, ITIH6

## Potentiating neddylation domain
Genes: DCUN1D1, DCUN1D2, DCUN1D3, DCUN1D4, DCUN1D5

## Potassium channel, calcium-activated, SK
Genes: KCNN1, KCNN2, KCNN3, KCNN4

## Tetrahydrofolate dehydrogenase/cyclohydrolase
Genes: MTHFD1, MTHFD1L, MTHFD2, MTHFD2L

## Potassium channel, voltage dependent, Kv3
Genes: KCNC1, KCNC2, KCNC3, KCNC4

## Guanine nucleotide-binding protein, beta subunit
Genes: GNB1, GNB2, GNB3, GNB4, GNB5

## Chemokine-like protein, FAM19A2
Genes: TAFA1, TAFA2, TAFA3, TAFA4, TAFA5

## Rab-binding domain FIP-RBD
Genes: ERC1, RAB11FIP1, RAB11FIP2, RAB11FIP3, RAB11FIP4, RAB11FIP5

## Cationic amino acid transporter, C-terminal
Genes: SLC7A1, SLC7A14, SLC7A2, SLC7A3, SLC7A4

## Alpha/beta knot methyltransferases
Genes: SPOUT1, EMG1, MRM1, MRM3, SLC15A2, TARBP1

## Glycoside hydrolase, family 13
Genes: AMY1A, AMY2A, AMY2B, GBE1, SLC3A1, SLC3A2

## Isoprenoid synthase domain
Genes: FDFT1, FDPS, GGPS1, NDUFAF6, PDSS1, PDSS2

## 26S proteasome subunit P45
Genes: PSMC1, PSMC2, PSMC3, PSMC4, PSMC5, PSMC6

## Dullard phosphatase domain, eukaryotic
Genes: CTDNEP1, CTDSP1, CTDSP2, CTDSPL, CTDSPL2

## Insulin-like growth factor binding protein
Genes: IGFBP1, IGFBP2, IGFBP3, IGFBP4, IGFBP5, IGFBP6

## Integrin beta subunit, cytoplasmic domain
Genes: ITGB1, ITGB2, ITGB3, ITGB5, ITGB6, ITGB7

## PAS-associated, C-terminal
Genes: KCNH1, KCNH2, KCNH3, KCNH4, KCNH5, KCNH8

## Glycerophosphoryl diester phosphodiesterase
Genes: GDE1, GDPD1, GDPD2, GDPD3, GDPD4, GDPD5

## Ribose-phosphate pyrophosphokinase, N-terminal domain
Genes: PRPS1, PRPS1L1, PRPS2, PRPSAP1, PRPSAP2

## 3-beta hydroxysteroid dehydrogenase/isomerase
Genes: HSD3B1, HSD3B2, HSD3B7, NSDHL, SDR42E1

## Equilibrative nucleoside transporter
Genes: SLC29A1, SLC29A2, SLC29A3, SLC29A4

## Transient receptor potential channel, canonical
Genes: TRPC1, TRPC3, TRPC4, TRPC5, TRPC6, TRPC7

## Peptidase S8, subtilisin, Asp-active site
Genes: FURIN, PCSK1, PCSK2, PCSK4, PCSK5, PCSK6

## Initiation factor eIF-4 gamma, MA3
Genes: CWC22, EIF4G1, EIF4G2, EIF4G3, NOM1, PDCD4

## Adenine nucleotide translocator 1
Genes: SLC25A31, SLC25A4, SLC25A5, SLC25A6

